Arterial Injury
Rattus norvegicus, Rat Genome Database disease ontology annotations

Damage to an artery caused by blunt force, penetrating trauma, or iatrogenic manipulation.

Identifier: DOID:9002056
Synonyms: arterial injuries; artery injuries; artery injury
Parent terms: is a vascular disease
Child terms with annotated genes: Carotid Artery Injuries (72); Aortic Injuries (2)
Evidence codes: IDA direct assay; IEP expression pattern; ISO sequence orthology

Genes annotated directly (5):
- Ccr5 (C-C motif chemokine receptor 5): IEP PMID:22292067
- Map3k5 (mitogen-activated protein kinase kinase kinase 5): ISO PMID:14638553
- Mmp9 (matrix metallopeptidase 9): treatment, IDA PMID:22552115
- Pdcd4 (programmed cell death 4): IEP PMID:20357187
- Rapgef3 (Rap guanine nucleotide exchange factor 3): IEP PMID:18689492

Further genes annotated to more specific terms (72):
Hdac4, Notch1, Sp1, Smad3, Il1rn, Nono, Alox12, Mir145, Foxo3, Pcmt1, Myh9, Pdgfd, Plat, Ccna2, Il18, Csf1r, Csf3, Ptgis, Carmn, Vwf, Tgfbr2, Itgb3, Ptpn1, Spon2, Tgfbr1,
Pcsk5, Tfpi2, Notch2, Ccn2, Gp6, Cflar, Serpine1, Mmp3, Tgfb1, Ager, Robo1, Igf1r, H19, Acta2, Mmp2, Ccl2, Tagln, Mir223, Acvr1, Jag1, Serpinf1, Dusp1, Ptpn11, Scgb1a1, Pparg,
Hp, Ppargc1a, Igf1, Heyl, Icam1, Mir126b, Hey1, Itgav, Gc, Rangap1, Nos3, Cbl, Notch3, Pcna, Postn, Klf4, Slit2, Tgfb3, Hey2, Parp1, Myc, Agtr1a
